Organism: Rattus norvegicus
Source: Rat Genome Database disease ontology annotations
Evidence codes: ISO sequence orthology

Genes annotated directly (3):
- Ndufb11 (NADH:ubiquinone oxidoreductase subunit B11): ISO from ClinVar PMID:25741868
- Fam135a (family with sequence similarity 135, member A): ISO from ClinVar
- mt-Cytb (cytochrome b, mitochondrial): ISO from ClinVar PMID:10960495

Disease: infantile histiocytoid cardiomyopathy
An intrinsic cardiomyopathy characterized by the presence of characteristic pale granular foamy histiocyte-like cells within the myocardium and has material basis in a mutation in the gene encoding mitochondrial cytochrome b.
Identifier: DOID:0080198
Synonyms: foamy myocardial transformation of infancy; focal lipid cardiomyopathy; histiocytoid cardiomyopathy; infantile xanthomatous cardiomyopathy; oncocytic cardiomyopathy
Parent terms: is a monogenic disease; is a intrinsic cardiomyopathy
